Organism: Xenopus tropicalis
Source: Alliance of Genome Resources disease annotations
Evidence codes: IEA electronic annotation

Associated genes (1):
- gria1 (glutamate receptor, ionotropic, AMPA 1): implicated via orthology, IEA based on Gria1 (Mmu)

Disease: schizoaffective disorder
A psychotic disorder that is characterized by recurring episodes of mood fluctuations and a loss of contact with reality.
Identifier: DOID:5418
Synonyms: schizoaffective disorders
Parent terms: is a psychotic disorder; is a Psychotic Affective Disorders
